Organism: Homo sapiens
Source: miEAA, GO Annotations indirect mature

microRNAs (2):
- hsa-miR-192-5p
- hsa-miR-222-3p

microRNA set: ubiquinone biosynthetic process via 3,4-dihydroxy-5-polyprenylbenzoate (GO:0032194)
